# 16407496-Table2

Organism: Homo sapiens
Source: Harmonizome dataset GeneSigDB Published Gene Signatures
Set type: PubMedID
Association: gene-PubMedID associations by PubMedID of publication reporting gene signature
Measurement: association by data aggregation

Genes (20):
- ABCA6 (ATP binding cassette subfamily A member 6)
- CBX4 (chromobox 4)
- CDH13 (cadherin 13)
- CDKN1C (cyclin dependent kinase inhibitor 1C)
- CTSE (cathepsin E)
- CXCL12 (C-X-C motif chemokine ligand 12)
- DISC1 (DISC1 scaffold protein)
- FGFR1 (fibroblast growth factor receptor 1)
- FGL2 (fibrinogen like 2)
- FN1 (fibronectin 1)
- GATA3 (GATA binding protein 3)
- GPM6A (glycoprotein M6A)
- H2AC19 (H2A clustered histone 19)
- H2BC6 (H2B clustered histone 6)
- IL7 (interleukin 7)
- ITGA7 (integrin subunit alpha 7)
- LPL (lipoprotein lipase)
- POSTN (periostin)
- TLE4 (TLE family member 4, transcriptional corepressor)
- TUSC3 (tumor suppressor candidate 3)

Study: PMID:16407496
Link: http://genesigdb.org/genesigdb/signaturedetail.jsp?signatureId=16407496-Table2
